Regulon: WOX11 binding targets
Species: Arabidopsis thaliana
Database: Plant Cistrome DAP-seq (O'Malley et al. 2016)
Family: HB
Product: WUSCHEL related homeobox 11
GEO sample: GSM1925339
Assay: DAP-seq on native, methylated leaf genomic DNA
Peaks: 433
Target rule: peak summit from 1,000 bp upstream to 200 bp downstream of the gene start

Genes with a peak near their start (178):
ABCG15, ABIL3, ACI1, AGL17, AGL33, ANNAT7, ARF9, ASF1B, AT1G01630, AT1G02960, AT1G06320, AT1G12665, AT1G13607, AT1G17930, AT1G18780, AT1G21080, AT1G23160, AT1G30080, AT1G31000, AT1G45207, AT1G47813, AT1G50630, AT1G50750, AT1G51890, AT1G59550,
AT1G59880, AT1G59885, AT1G61180, AT1G66860, AT1G69550, AT1G71950, AT1G73200, AT1G73740, AT1G79390, AT1G80230, AT2G01023, AT2G01410, AT2G10921, AT2G15555, AT2G18010, AT2G18600, AT2G18750, AT2G19220, AT2G21235, AT2G25185, AT2G27505, AT2G27950, AT2G28710, AT2G32340, AT2G42100,
AT2G43445, AT3G11950, AT3G11960, AT3G13670, AT3G16970, AT3G17800, AT3G21620, AT3G21690, AT3G24670, AT3G29152, AT3G41761, AT3G43890, AT3G44090, AT3G46610, AT3G52870, AT3G59240, AT4G02120, AT4G02170, AT4G03740, AT4G10530, AT4G13450, AT4G14290, AT4G14300, AT4G15040, AT4G19160,
AT4G19925, AT4G23390, AT4G26180, AT4G34600, AT4G39420, AT5G02570, AT5G11660, AT5G13720, AT5G21950, AT5G22400, AT5G28960, AT5G35526, AT5G38500, AT5G39090, AT5G40470, AT5G42330, AT5G43830, AT5G48590, AT5G50130, AT5G50840, AT5G51105, AT5G53144, AT5G54150, AT5G57035, AT5G60380,
AT5G61680, AT5G65166, AT5G66658, ATA1, BTS, CHX2, CML42, CSLA11, CUL2, CYP715A1, CYP86A1, DML3, DYW1, EC1.4, EXO70C1, FLK, GALS2, GATL7, GDU2, GH3.17, GME, GPAT4, GT2, HCT, HMGS,
LCR1, LCR28, LCR72, LCR81, LHCB2.1, LHT1, LSU1, MAP70-2, MEE23, MIR169d, MIR169i, MIR169j, MTM2, MYB112, MYB70, NHD1, ORP1B, ORP2A, OTP51, PAB1, PBS1, PERK4, Phox1, PHT1;2, PIP1;5,
PIP1C, PROPEP2, PUX2, PYD1, RAB8, RHD1, RHD6, RHS18, ROPGEF5, RPL21C, SCAMP5, SDH2-3, SEH, SGR5, SK14, SMG7, SMT1, SULTR4;1, SUS1, TNO1, TOM6, VHA-A1, VLN4, WOX10, WOX7,
WPP2, ZCF61, ZFN2
